KLF12 (KLF transcription factor 12)
Homo sapiens, ChEA3 tissue library, prostate

Content: genes co-expressed with the factor in samples of this tissue

Co-expressed genes (300):
ZEB1, SLF2, RORA, LRCH1, FBN1, AHNAK, MAML2, WDFY2, FMNL3, LRRK2, TCF4, ATF7IP, PCNX1, BNC2, FER, PDE5A, PGR, GPATCH2L, ITGA1, UACA, RBFOX2, ABI2, FAT4, SLIT2, PZP,
TP53BP1, PLA2R1, MEF2A, MYO9A, MACF1, SPTBN1, EFCAB13, GOLGA8N, STARD9, RBMS1, PBX1, LHFPL6, PARVA, RBMS3, ATM, DIXDC1, HERC4, NHSL2, CDH11, FOXO1, PIEZO2, PPP1R12B, CLMP, ABCA6, ZEB2,
ZBTB20, RUNX1T1, TTBK2, SOS1, CHD9, MTMR10, CBLB, ABCA8, SLMAP, GAB2, SMG1, CAMK4, MED13L, CNTN1, PHC3, ATXN1, DDX3P1, PREX2, N4BP2L2, LPP, PHACTR2, POC1B, PLEKHA5, DIS3, WWTR1,
PLEKHH2, CLEC2D, CCND2, TAS2R30, EYA4, DDHD1, TMTC1, SORBS1, SLC2A3, NOTCH2NLA, AC092881.1, ATG14, SLC8A1, CRYBG3, SVIL, ZNF354B, GPR18, AKAP13, ARID1B, BRD7P4, PGAP1, GPR183, MSRB3, TRIM13, RNF152,
ATF7IP2, DIO2, HIPK3, RASSF8, HMCN1, KLC1, PTPN14, SCN7A, SYNE1, DMD, POU5F2, FAT3, INSYN2A, TFCP2, SOX5, ABCA5, CPED1, RLIMP1, LRP6, PHLDB1, AGO3, MEIS1, CCDC82, PRDM5, PRKCA,
FCHSD2, VPS13C, KMT2A, NUMB, PLXDC2, NBEA, GPRIN3, REV3L, INTS6, MDM4, DCLK1, SLC68A2P, APOL6, DDR2, BLTP1, INO80D, OMG, MBD5, ZNF224, HHIP, RIMKLB, FRMD4A, CFLAR, DLC1, NEDD4,
PCSK7, BRWD3, DDX60L, MSANTD2, CC2D2A, SYNE2, SMAD2, TCF12, REL, ZNF594, PLAGL1, FBXL2, SYTL4, DDX18P1, SMG1P3, VPS36, CD302, RP11-9J18.1, HACD4, COL4A4, USP34, NPIPB4, PPIP5K2, ANKRD44, BCO2,
EIF2AK2, ANKRD50, TACC1, EPB41L2, CARINH, NT5DC3, IGF1, THSD4, NHLRC3, PKD2, DIP2C-AS1, RP11-33B1.1, NBPF9, LDLRAD4, ERC1, FARP1, DENND2A, DACH1, ZNF483, FRA10AC1, MAP3K4, CARD8, TEP1, ST8SIA1, ACSS3,
SMG1P1, NHLRC2, ARHGEF6, NPIPB9, RYR3, PEAK1, ARL17B, WNT2B, AC073333.1, CACNA1C, SPRED1, PALLD, AL136097.1, SYNPO2, TSHZ2, CEP85L, THADA, KLF8, AMOTL1, FERMT2, ZNF496, CYBRD1, RASGRP1, TVP23C, DACT1,
PARP8, MON2, CCN1, VSTM4, HLA-DQA1, MRTFB, PCDH18, RP11-347C12.1, IGFBP5, PARD3, ZFYVE26, GNG2, STARD13, RNF217, TCF7L2, GAB1, CCSER2, NID1, CEP112, SIK3, DPY19L2P1, RAP1B, BMP2KL, RUFY2, ASH1L,
NOTCH2, VPS13D, GOLGA2P5, TIAM2, SHPRH, ADAM3B, GFRA1, JAML, AKT3, DNHD1, ITGBL1, TMEM255B, HOOK3, TET1, ATRNL1, ADAM28, RP11-578F21.1, TRIM38, BCL2, ANKRD36, LHFPL5, EHBP1L1, DMTF1, ZKSCAN8, ABCA9,
BCAS3, COL4A1, CHD2, CPLANE1, RP11-274B21.1, CENPC, EFHC1, SP100, QKI, SH2B3, ZNF655, NRIP2, DNAAF9, NHS, SAMD4A, RUFY3, QRSL1P3, CDRT4, COL4A3, IGSF6, MCC, SORL1, BAZ2B, PLEKHA2, KCTD12
